Gene set: PMC7566602-41598 2020 74540 MOESM6 ESM.xlsx-IR Intron retention-Unnamed 3 INSR
Species: Homo sapiens
Database: Enrichr library Rummagene kinases
Study: PMC7566602
Set type: gene sets mined from supplementary tables of open-access papers
Resource: https://rummagene.com/

Genes (68):
- ABHD17A (abhydrolase domain containing 17A, depalmitoylase)
- ACAA1 (acetyl-CoA acyltransferase 1)
- ADGRD1 (adhesion G protein-coupled receptor D1)
- ADHFE1 (alcohol dehydrogenase iron containing 1)
- AP1G2 (adaptor related protein complex 1 subunit gamma 2)
- ARMC10 (armadillo repeat containing 10)
- ATXN2L (ataxin 2 like)
- ATXN7L2 (ataxin 7 like 2)
- BAX (BCL2 associated X, apoptosis regulator)
- BDH2 (3-hydroxybutyrate dehydrogenase 2)
- BICD2 (BICD cargo adaptor 2)
- BTBD19 (BTB domain containing 19)
- CCDC14 (coiled-coil domain containing 14)
- CCNK (cyclin K)
- CDC42SE1 (CDC42 small effector 1)
- CDK5RAP3 (CDK5 regulatory subunit associated protein 3)
- CFAP410 (cilia and flagella associated protein 410)
- CIRBP (cold inducible RNA binding protein)
- CPNE1 (copine 1)
- CYB5R2 (cytochrome b5 reductase 2)
- CYP4V2 (cytochrome P450 family 4 subfamily V member 2)
- DDIT3 (DNA damage inducible transcript 3)
- DDX39A (DExD-box helicase 39A)
- DMKN (dermokine)
- DUS1L (dihydrouridine synthase 1 like)
- ELOB (elongin B)
- GALT (galactose-1-phosphate uridylyltransferase)
- HNRNPH1 (heterogeneous nuclear ribonucleoprotein H1)
- IDH3A (isocitrate dehydrogenase (NAD(+)) 3 catalytic subunit alpha)
- IFFO1 (intermediate filament family orphan 1)
- KIF18B (kinesin family member 18B)
- LIMS2 (LIM zinc finger domain containing 2)
- MATR3 (matrin 3)
- MIF4GD (MIF4G domain containing)
- MYO7B (myosin VIIB)
- NFATC4 (nuclear factor of activated T cells 4)
- NFKBID (NFKB inhibitor delta)
- NMRAL1 (NmrA like redox sensor 1)
- NOL12 (nucleolar protein 12)
- NPHP4 (nephrocystin 4)
- NUP62 (nucleoporin 62)
- NXF1 (nuclear RNA export factor 1)
- ORMDL1 (ORMDL sphingolipid biosynthesis regulator 1)
- PCNX2 (pecanex 2)
- PFDN5 (prefoldin subunit 5)
- PILRB (paired immunoglobin like type 2 receptor beta)
- PPP2R3B (protein phosphatase 2 regulatory subunit B''beta)
- PPP4C (protein phosphatase 4 catalytic subunit)
- PSRC1 (proline and serine rich coiled-coil 1)
- PTPRS (protein tyrosine phosphatase receptor type S)
- QTRT1 (queuine tRNA-ribosyltransferase catalytic subunit 1)
- RACK1 (receptor for activated C kinase 1)
- RBM39 (RNA binding motif protein 39)
- RBM5 (RNA binding motif protein 5)
- RNF214 (ring finger protein 214)
- RNF44 (ring finger protein 44)
- RPL10A (ribosomal protein L10a)
- RPL3 (ribosomal protein L3)
- SHISA5 (shisa family member 5)
- SIRT7 (sirtuin 7)
- SOD2 (superoxide dismutase 2)
- SREBF1 (sterol regulatory element binding transcription factor 1)
- SRRM1 (serine and arginine repetitive matrix 1)
- SUN2 (Sad1 and UNC84 domain containing 2)
- TMEM91 (transmembrane protein 91)
- U2AF1L4 (U2 small nuclear RNA auxiliary factor 1 like 4)
- ULK3 (unc-51 like kinase 3)
- VPS28 (VPS28 subunit of ESCRT-I)
